Organism: Homo sapiens
Source: miEAA, NPInter mature

microRNAs (22):
hsa-miR-1202, hsa-miR-1257, hsa-miR-125b-2-3p, hsa-miR-194-3p, hsa-miR-200b-3p, hsa-miR-200c-3p, hsa-miR-2052, hsa-miR-25-3p, hsa-miR-3151-5p, hsa-miR-32-3p, hsa-miR-363-3p, hsa-miR-4325, hsa-miR-501-3p, hsa-miR-502-3p, hsa-miR-513b-5p, hsa-miR-532-3p, hsa-miR-586, hsa-miR-624-3p, hsa-miR-761, hsa-miR-92a-1-5p, hsa-miR-92b-3p, hsa-miR-944

microRNA set: P2RY1
